Gene list: erythrocyte
Organism: Homo sapiens
Source: Harmonizome dataset GeneRIF Biological Term Annotations
Set type: biological term
Association: gene-biological term associations from literature-supported statements describing functions of genes
Measurement: association by literature curation
Any of the hemoglobin-containing cells that carry oxygen to the tissues and are responsible for the red color of vertebrate blood. (BRENDA Tissue and Enzyme Source Ontology, BTO_0000424)

Genes (124):
- ATP1A1 (ATPase Na+/K+ transporting subunit alpha 1)
- TMPRSS6 (transmembrane serine protease 6)
- IL6 (interleukin 6)
- SELE (selectin E)
- PKLR (pyruvate kinase L/R)
- CD38 (CD38 molecule)
- CXCL8 (C-X-C motif chemokine ligand 8)
- XDH (xanthine dehydrogenase)
- HADHA (hydroxyacyl-CoA dehydrogenase trifunctional multienzyme complex subunit alpha)
- CR1 (complement C3b/C4b receptor 1 (Knops blood group))
- TNF (tumor necrosis factor)
- GSR (glutathione-disulfide reductase)
- TUBA1A (tubulin alpha 1a)
- GYPC (glycophorin C (Gerbich blood group))
- SLC29A1 (solute carrier family 29 member 1 (Augustine blood group))
- BCAM (basal cell adhesion molecule (Lutheran blood group))
- SPHK1 (sphingosine kinase 1)
- PLA2G2A (phospholipase A2 group IIA)
- ICAM1 (intercellular adhesion molecule 1)
- ADIPOQ (adiponectin, C1Q and collagen domain containing)
- ACHE (acetylcholinesterase (Yt blood group))
- NEU3 (neuraminidase 3)
- RHAG (Rh associated glycoprotein)
- GPX3 (glutathione peroxidase 3)
- EPAS1 (endothelial PAS domain protein 1)
- HBA2 (hemoglobin subunit alpha 2)
- TGM1 (transglutaminase 1)
- CD36 (CD36 molecule (CD36 blood group))
- GYPB (glycophorin B (MNS blood group))
- PTPN13 (protein tyrosine phosphatase non-receptor type 13)
- ADH1B (alcohol dehydrogenase 1B (class I), beta polypeptide)
- NEU1 (neuraminidase 1)
- STIM1 (stromal interaction molecule 1)
- PF4 (platelet factor 4)
- DMTN (dematin actin binding protein)
- GMPR2 (guanosine monophosphate reductase 2)
- HAMP (hepcidin antimicrobial peptide)
- SPTBN1 (spectrin beta, non-erythrocytic 1)
- MAPK1 (mitogen-activated protein kinase 1)
- SYK (spleen associated tyrosine kinase)
- BNIP3L (BCL2 interacting protein 3 like)
- EPB42 (erythrocyte membrane protein band 4.2)
- CXCL16 (C-X-C motif chemokine ligand 16)
- MYB (MYB proto-oncogene, transcription factor)
- RHD (Rh blood group D antigen)
- SLC4A1 (solute carrier family 4 member 1 (Diego blood group))
- CASP3 (caspase 3)
- ADRB2 (adrenoceptor beta 2)
- EDNRB (endothelin receptor type B)
- HPRT1 (hypoxanthine phosphoribosyltransferase 1)
- MTHFR (methylenetetrahydrofolate reductase)
- GPX4 (glutathione peroxidase 4)
- SELP (selectin P)
- HIF1A (hypoxia inducible factor 1 subunit alpha)
- FGA (fibrinogen alpha chain)
- GSTT1 (glutathione S-transferase theta 1)
- PRKCE (protein kinase C epsilon)
- GNAS (GNAS complex locus)
- MAPK3 (mitogen-activated protein kinase 3)
- HBB (hemoglobin subunit beta)
- ANK2 (ankyrin 2)
- SPTB (spectrin beta, erythrocytic)
- CAT (catalase)
- ADD1 (adducin 1)
- SLC2A1 (solute carrier family 2 member 1)
- CASP8 (caspase 8)
- VEGFA (vascular endothelial growth factor A)
- RPS19 (ribosomal protein S19)
- TYMP (thymidine phosphorylase)
- F9 (coagulation factor IX)
- TPMT (thiopurine S-methyltransferase)
- PRDX2 (peroxiredoxin 2)
- HLA-B (major histocompatibility complex, class I, B)
- B2M (beta-2-microglobulin)
- CRP (C-reactive protein)
- JAK3 (Janus kinase 3)
- PRKCA (protein kinase C alpha)
- RALBP1 (ralA binding protein 1)
- CDC25C (cell division cycle 25C)
- ANXA7 (annexin A7)
- BCL11A (BCL11 transcription factor A)
- JAK2 (Janus kinase 2)
- EPB41L3 (erythrocyte membrane protein band 4.1 like 3)
- SOD1 (superoxide dismutase 1)
- SRI (sorcin)
- PEPD (peptidase D)
- C4B (complement C4B (Chido/Rodgers blood group))
- FGB (fibrinogen beta chain)
- ACKR1 (atypical chemokine receptor 1 (Duffy blood group))
- TGM2 (transglutaminase 2)
- INS (insulin)
- TFRC (transferrin receptor)
- ANK1 (ankyrin 1)
- ABCC1 (ATP binding cassette subfamily C member 1 (ABCC1 blood group))
- PRKAB1 (protein kinase AMP-activated non-catalytic subunit beta 1)
- GYPA (glycophorin A (MNS blood group))
- SEC23B (SEC23 homolog B, COPII component)
- CALCA (calcitonin related polypeptide alpha)
- LEP (leptin)
- PLAA (phospholipase A2 activating protein)
- G6PD (glucose-6-phosphate dehydrogenase)
- AQP1 (aquaporin 1 (Colton blood group))
- KCNN4 (potassium calcium-activated channel subfamily N member 4)
- ATP1A2 (ATPase Na+/K+ transporting subunit alpha 2)
- ADARB1 (adenosine deaminase RNA specific B1)
- BAK1 (BCL2 antagonist/killer 1)
- IL1B (interleukin 1 beta)
- BCL2L1 (BCL2 like 1)
- PPARG (peroxisome proliferator activated receptor gamma)
- EPO (erythropoietin)
- ICAM4 (intercellular adhesion molecule 4 (Landsteiner-Wiener blood group))
- GATA1 (GATA binding protein 1)
- FOLR1 (folate receptor alpha)
- STOM (stomatin)
- EPB41 (erythrocyte membrane protein band 4.1)
- INSR (insulin receptor)
- BSG (basigin (Ok blood group))
- CD63 (CD63 molecule)
- HBS1L (HBS1 like translational GTPase)
- VPS13A (vacuolar protein sorting 13 homolog A)
- PALLD (palladin, cytoskeletal associated protein)
- NOS3 (nitric oxide synthase 3)
- SPTA1 (spectrin alpha, erythrocytic 1)
- GPX1 (glutathione peroxidase 1)
